Gene list: deafness
Species: Homo sapiens
Database: Harmonizome dataset GeneRIF Biological Term Annotations
Description: An inherited or acquired condition characterized by a partial or complete loss of hearing in one or both ears. The level of impairment varies from a mild but important loss of sensitivity to a total loss of hearing.. An inherited or acquired condition characterized by the complete loss of the ability to hear from one or both ears.|A partial or complete loss o f hearing in one or both ears; the level of impairment varies from a mild but important loss of sensitivity to a total loss of hearing. (Experimental Factor Ontology, EFO_0001063)
Set type: biological term
Association: gene-biological term associations from literature-supported statements describing functions of genes
Measurement: association by literature curation

Genes (91):
ACTG1 AK2 ATP2A2 ATP2B2 ATP6V1B1 BSND CACNA1C CACNA1D CDH23 CIB2 CLCNKA CLCNKB CLDN14 COCH COQ6 CRYM DFNA53 DFNB33 DNMT1 DPH3 ESPN EXOC2 FGF3 FOXI1 GATA3
GIPC3 GJA1 GJB2 GJB3 GJB6 GJD2 GRHL2 GTPBP3 HOXA1 JAG1 KCNJ1 KCNJ10 KCNQ1 KCNQ4 LRTOMT MARVELD2 MCOLN3 METTL13 MMP1 MSRB3 MT-ATP6 MT-CO1 MT-TL1 MTO1 MYH9
MYO15A MYO1A MYO6 MYO7A NR4A2 OPA1 OTOF OTOS PCDH15 PMP22 POLG POU3F4 POU4F3 PRPS1 PTPN11 PTPRJ RFT1 SERAC1 SLC12A7 SLC17A8 SLC19A2 SLC26A4 SLC4A11 SLITRK6 SMPX
SOX10 TALDO1 TBC1D24 TIMM8A TJP2 TMC1 TMC2 TMIE TMPRSS3 TPRN TRIOBP TRMU TXN USH1C WFS1 WHRN
